increased number of microtubules per bundle during mitotic interphase
Schizosaccharomyces pombe, PomBase single-locus phenotype annotations

A physical cellular phenotype in which cells contain interphase microtubule bundles with more microtubules than normal.

Identifier: FYPO:0007979
Parent terms: is a abnormal microtubule bundle

Genes whose perturbation gives this phenotype (1):
- mto2 (gamma tubulin complex linker Mto2): mto2delta (deletion, microscopy) PMID:15837798
